Pathway: Transport of nucleosides and free purine and pyrimidine bases across the plasma membrane
Species: Rattus norvegicus
Database: Reactome, Enrichment Map gene sets
Identifier: R-RNO-83936.1
Note: members projected from human orthologs

Genes (11):
- Arl2 (ARF like GTPase 2)
- Arl2bp (ARF like GTPase 2 binding protein)
- Slc25a4 (solute carrier family 25 member 4)
- Slc25a5 (solute carrier family 25 member 5)
- Slc28a1 (solute carrier family 28 member 1)
- Slc28a2 (solute carrier family 28 member 2)
- Slc28a3 (solute carrier family 28 member 3)
- Slc29a1 (solute carrier family 29 member 1)
- Slc29a2 (solute carrier family 29 member 2)
- Slc29a3 (solute carrier family 29 member 3)
- Slc29a4 (solute carrier family 29 member 4)
